# GO0006546 glycine catabolic process

Organism: Mus musculus
Source: miEAA, miRWalk GO mature

microRNAs (4):
- mmu-miR-149-5p
- mmu-miR-181a-5p
- mmu-miR-362-5p
- mmu-miR-7b-5p
